Organism: Mus musculus
Source: Alliance of Genome Resources disease annotations
Evidence codes: IEA electronic annotation

Associated genes (2):
- Gucy2e (guanylate cyclase 2e): implicated via orthology, IEA based on GUCY2D (Hsa)
- Prph2 (peripherin 2): implicated via orthology, IEA based on PRPH2 (Hsa)

Disease: choroidal sclerosis
Identifier: DOID:980
Synonyms: CACD; CACD1; central areolar choroidal dystrophy; central areolar choroidal dystrophy 1; central areolar choroidal sclerosis; choroidal degenerations
Parent terms: is a choroid disease; is a eye degenerative disease
Child terms with annotated genes: hereditary choroidal atrophy (1)
